Set: non-secretory myeloma
Species: Homo sapiens
Database: Harmonizome dataset DISEASES Text-mining Gene-Disease Association Evidence Scores
Set type: disease
Association: gene-disease associations from automated text-mining of biomedical literature
Measurement: association by text-mining

Genes (12):
B2M, ITGAE, CD79A, PIDD1, CXCL9, GUSB, CD38, ALB, CD19, ACP3, CD68, NCAM1
